Organism: Homo sapiens
Source: Harmonizome dataset DISEASES Text-mining Gene-Disease Association Evidence Scores 2025
Set type: disease
Association: gene-disease associations from automated text-mining of biomedical literature
Measurement: association by text-mining

Genes (62):
CARD9, POLR2B, CLEC7A, CLEC6A, CLEC4E, CLEC4D, BCL10, SLA2, LCE4A, CLEC1A, IL17RC, ZNF341, SYK, IL17A, TUB, MALT1, RASGRF1, CYP51A1, TRIM62, DCLK3, IL17RA, TRAF3IP2, IL17F, CD4, AIRE,
IFNG, IL12RB1, FCER1G, IL22, TEF, STAT1, CSF2, TAGAP, VAV3, VAV1, IL1B, NCF4, CDC42, PIGW, TLR1, GATA2, IL10, CXCL1, TNF, TLR6, TFG, IFNGR1, TF, CXCL2, IL1A,
CALM3, DOCK8, CALML6, CALML4, POLR2A, CALML3, CALML5, JAGN1, PLCG2, PTX3, MYD88, CD207

Gene list: Phaeohyphomycosis
A primary systemic mycosis located_in subcutaneous tissues, located_in brain, located_in sinuses, located_in lungs, or located_in peritoneal cavity, has_material_basis_in Exophiala dermatitidis, has_material_basis_in Phialophora, has_material_basis_in Bipolaris hawaiiensis, has_material_basis_in Exserohilum, has_material_basis_in Cladophialophora bantiana, has_material_basis_in Phaeoannellomyces, has_material_basis_in Aureobasidium, has_material_basis_in Cladosporium cladosporoides, has_material_basis_in Alternaria or has_material_basis_in Rhinocladiella mackenziei and results_in_formation_of subcutaneous abscesses arising at the site of minor trauma, and occur in both immunosuppressed and immunocompetent individuals. (Human Disease Ontology, DOID_14049)
